muscle tissue morphogenesis
Macaca mulatta, Gene Ontology annotations

The process in which the anatomical structures of muscle tissue are generated and organized. Muscle tissue consists of a set of cells that are part of an organ and carry out a contractive function.

Identifier: GO:0060415
Parent terms: is a tissue morphogenesis; part of muscle organ morphogenesis
Child terms with annotated genes: muscular septum morphogenesis (1); cardiac muscle tissue morphogenesis (36); aorta smooth muscle tissue morphogenesis (3)
Aspect: biological process
Evidence codes: IEA electronic annotation

Genes annotated directly (1):
- SHOX2 (SHOX homeobox 2): involved in, IEA

Further genes annotated to more specific terms (39):
- ANKRD1 (ankyrin repeat domain 1)
- BMP10 (bone morphogenetic protein 10)
- BMPR1A (bone morphogenetic protein receptor type 1A)
- DLL4 (delta like canonical Notch ligand 4)
- DSP (desmoplakin)
- EDNRA (endothelin receptor type A)
- EFEMP2 (EGF containing fibulin extracellular matrix protein 2)
- ENG (endoglin)
- FOXH1 (forkhead box H1)
- HAND1 (heart and neural crest derivatives expressed 1)
- HEY2 (hes related family bHLH transcription factor with YRPW motif 2)
- ISL1 (ISL LIM homeobox 1)
- LRP2 (LDL receptor related protein 2)
- MED1 (mediator complex subunit 1)
- MYBPC3 (myosin binding protein C3)
- MYH6 (myosin heavy chain 6)
- MYL2 (myosin light chain 2)
- MYL3 (myosin light chain 3)
- MYLK (myosin light chain kinase)
- MYLK2 (myosin light chain kinase 2)
- NKX2-5 (NK2 homeobox 5)
- NOG (noggin)
- NOTCH1 (notch receptor 1)
- NRG1 (neuregulin 1)
- PKP2 (plakophilin 2)
- POU4F1 (POU class 4 homeobox 1)
- PROX1 (prospero homeobox 1)
- RBPJ (recombination signal binding protein for immunoglobulin kappa J region)
- S1PR1 (sphingosine-1-phosphate receptor 1)
- SMAD7 (SMAD family member 7)
- TBX20 (T-box transcription factor 20)
- TGFB1 (transforming growth factor beta 1)
- TGFB2 (transforming growth factor beta 2)
- TGFBR1 (transforming growth factor beta receptor 1)
- TNNC1 (troponin C1, slow skeletal and cardiac type)
- TNNT2 (troponin T2, cardiac type)
- TTN (titin)
- ZFPM1 (zinc finger protein, FOG family member 1)
- ZFPM2 (zinc finger protein, FOG family member 2)
